Set: NEK8
Species: Homo sapiens
Database: Harmonizome dataset Kinase Library Serine Threonine Kinome Atlas
Description: NIMA-related kinase 8. This gene encodes a member of the serine/threionine protein kinase family related to NIMA (never in mitosis, gene A) of Aspergillus nidulans. The encoded protein may play a role in cell cycle progression from G2 to M phase. Mutations in the related mouse gene are associated with a disease phenotype that closely parallels the juvenile autosomal recessive form of polycystic kidney disease in humans. [provided by RefSeq, Jul 2008] (NCBI Entrez Gene Database, 284086)
Set type: kinase
Association: substrate-kinase associations from high-thorughput phosphoproteomics data
Measurement: protein phosphorylation by PSPA

Genes (100):
- RAPH1 (Ras association (RalGDS/AF-6) and pleckstrin homology domains 1)
- MYBPC2 (myosin binding protein C2)
- UTP15 (UTP15 small subunit processome component)
- TIRAP (TIR domain containing adaptor protein)
- EPS8L1 (EPS8 signaling adaptor L1)
- RACGAP1 (Rac GTPase activating protein 1)
- SRSF7 (serine and arginine rich splicing factor 7)
- AKAP5 (A-kinase anchoring protein 5)
- TAOK1 (TAO kinase 1)
- ERBB2 (erb-b2 receptor tyrosine kinase 2)
- SHC1 (SHC adaptor protein 1)
- VDR (vitamin D receptor)
- LUC7L2 (LUC7 like 2, pre-mRNA splicing factor)
- MARCHF7 (membrane associated ring-CH-type finger 7)
- UBE2O (ubiquitin conjugating enzyme E2 O)
- LATS2 (large tumor suppressor kinase 2)
- LATS1 (large tumor suppressor kinase 1)
- STK4 (serine/threonine kinase 4)
- BIRC5 (baculoviral IAP repeat containing 5)
- RET (ret proto-oncogene)
- MRE11 (MRE11 double strand break repair nuclease)
- APTX (aprataxin)
- ARHGAP35 (Rho GTPase activating protein 35)
- LRCH2 (leucine rich repeats and calponin homology domain containing 2)
- PARK7 (Parkinsonism associated deglycase)
- PA2G4 (proliferation-associated 2G4)
- MYO18A (myosin XVIIIA)
- FRMD4B (FERM domain containing 4B)
- ABCA8 (ATP binding cassette subfamily A member 8)
- SEPHS1 (selenophosphate synthetase 1)
- KCNQ5 (potassium voltage-gated channel subfamily Q member 5)
- RTTN (rotatin)
- DIP2A (DIP2 acetate--CoA ligase A)
- DIP2B (DIP2 acetate--CoA ligase B (putative))
- ARVCF (ARVCF delta catenin family member)
- SUDS3 (SIN3A corepressor complex component SDS3)
- PACSIN2 (protein kinase C and casein kinase substrate in neurons 2)
- STK26 (serine/threonine kinase 26)
- RASAL2 (RAS protein activator like 2)
- POLR2E (RNA polymerase II, I and III subunit E)
- CYP3A4 (cytochrome P450 family 3 subfamily A member 4)
- S1PR1 (sphingosine-1-phosphate receptor 1)
- OXR1 (oxidation resistance 1)
- UBXN1 (UBX domain protein 1)
- ANLN (anillin, actin binding protein)
- PIK3AP1 (phosphoinositide-3-kinase adaptor protein 1)
- ADAR (adenosine deaminase RNA specific)
- MOB3A (MOB kinase activator 3A)
- RASAL3 (RAS protein activator like 3)
- GIPC3 (GIPC PDZ domain containing family member 3)
- LPAR1 (lysophosphatidic acid receptor 1)
- DENND1B (DENN domain containing 1B)
- RASGRP3 (RAS guanyl releasing protein 3)
- RASGRP1 (RAS guanyl releasing protein 1)
- RPL4 (ribosomal protein L4)
- DUOX1 (dual oxidase 1)
- DKC1 (dyskerin pseudouridine synthase 1)
- RACK1 (receptor for activated C kinase 1)
- DAPK3 (death associated protein kinase 3)
- MAP3K11 (mitogen-activated protein kinase kinase kinase 11)
- PNP (purine nucleoside phosphorylase)
- MOB1B (MOB kinase activator 1B)
- MOB1A (MOB kinase activator 1A)
- PLD2 (phospholipase D2)
- KDM1A (lysine demethylase 1A)
- FHOD1 (formin homology 2 domain containing 1)
- SLC18A2 (solute carrier family 18 member A2)
- ADCY2 (adenylate cyclase 2)
- RASA1 (RAS p21 protein activator 1)
- USP9X (ubiquitin specific peptidase 9 X-linked)
- CYTH3 (cytohesin 3)
- CYTH2 (cytohesin 2)
- NLGN4X (neuroligin 4 X-linked)
- RHBDD1 (rhomboid domain containing 1)
- LLGL2 (LLGL scribble cell polarity complex component 2)
- LLGL1 (LLGL scribble cell polarity complex component 1)
- DDX56 (DEAD-box helicase 56)
- NUMB (NUMB endocytic adaptor protein)
- RBM15B (RNA binding motif protein 15B)
- NELFE (negative elongation factor complex member E)
- CIRBP (cold inducible RNA binding protein)
- SEC16A (SEC16 homolog A, endoplasmic reticulum export factor)
- FXYD1 (FXYD domain containing ion transport regulator 1)
- EFR3A (EFR3 homolog A)
- TP53 (tumor protein p53)
- CBL (Cbl proto-oncogene)
- KCNH2 (potassium voltage-gated channel subfamily H member 2)
- DLG1 (discs large MAGUK scaffold protein 1)
- LIMK2 (LIM domain kinase 2)
- LMNA (lamin A/C)
- REV3L (REV3 like, DNA directed polymerase zeta catalytic subunit)
- NHERF1 (NHERF family PDZ scaffold protein 1)
- CLK2 (CDC like kinase 2)
- CLK3 (CDC like kinase 3)
- PDCD11 (programmed cell death 11)
- KIF4A (kinesin family member 4A)
- TYRO3 (TYRO3 protein tyrosine kinase)
- BLVRA (biliverdin reductase A)
- NOS3 (nitric oxide synthase 3)
- PALS1 (protein associated with LIN7 1, MAGUK p55 family member)
